ZSCAN9 (zinc finger and SCAN domain containing 9)
Homo sapiens, ChEA3 tissue library, urinary

Content: genes co-expressed with the factor in samples of this tissue

Co-expressed genes (300):
KIAA0753, DDX42, ZNF84, ATAT1, ZNF195, ZNF547, CEP95, ZNF202, VN1R1, TRIM27, ZNF3, PNN, ZNF286A, NASP, SUGP2, SYNCRIP, ZSCAN16, RNMT, ZNF146, PABPC1L, CPAP, CYP2R1, CDC16, ELOVL6, GOLGA2P7,
WTAP, MIS12, ZNF300, IGF2BP2, SRPK2, HEATR6, HDAC2, MEX3A, LPAR2, SIX4, CCDC14, PCID2, CCNL2, TTF1, STMN1, ZNF311, MIS18BP1, HMGXB4, VCPKMT, MAGED4B, SART3, PLEKHA8, AC093838.4, AK3P3, DYNLT2,
SMARCE1, TDG, ZNF738, H2BW2, ZSCAN26, KRR1, TAF11, ZKSCAN8, NAP1L1, TCAF1, MTF2, AP3M2, C20orf96, UPF3A, TGIF2, NPIPA7, SPIN3, GOLGA8A, CEP57, CCDC77, NR2C1, ZNF443, ZBTB5, CCNJ, ACIN1,
ILF3, CH17-258A22.4, USPL1, ZNF749, ERCC3, PRP4K, NFATC2IP, TCERG1, TSTD2, CBX3, DDX52, ZNF266, NFYA, RPL23, CRIPTOP7, DCAF16, ZNF121, HNRNPR, VHL, NEK3, HMGN1, ZFP62, CAPRIN2, GDF11, COIL,
SMARCD1, RAE1, SRSF3, TTI1, DNM1L, CCZ1, CACNB3, EXOSC8, EXOSC9, BTN2A1, CNOT9, ZNF134, GOLGA6L9, FZD3, NFRKB, PGBD1, AADAT, RBFOX2, ZNF93, MSH6, ZNF551, SRSF11, ZNF304, SFPQ, COPG2,
ZNF211, KDM1A, PLAG1, MZF1, RNF34, IP6K2, RAD54B, LUC7L3, ZNF251, DUS4L, SMARCAD1, PRPF40A, SINHCAF, FNBP4, ZNF776, EZH2, XRN2, ZNF92, UNC119, SMARCC1, OSGEP, KDM5B, MDK, RARS2, KIF15,
TRIM45, RBBP6, IQCB1, ZNF260, LL0XNC01-240C2.1, SFSWAP, ZSCAN29, AC004980.10, EFNB3, TRIT1, FAF2, KIAA1586, ZSCAN23, NARF, LUC7L, WDR75, ZNF138, MGME1, ARL5B, CCT6A3P, TRMT5, MARCKSL1, RPAP3, SUPT20H, CTPS2,
ZNF682, CES5AP1, GOPC, CAVIN4, RPL6, NAA16, MAP3K7, DDX31, HSDL1, SOX4, ZNF326, KLC1, DDX46, RCC2, CDRT4, ZC4H2, TMSB15B, DHX36, DDX39B, TBC1D3L, NPEPPS, SIKE1, CHD7, CHEK1, DPH7,
SRPK1, KBTBD2, SYCE2, METTL3, AC004893.10, RFC4, ZNF391, EWSR1, SULT4A1, NUP50, DPYSL4, TEX10, MTNAP1, LIG1, CTD-2583A14.11, ZNF786, AC011290.5, GTF2IRD1, ANKRD10, JADE3, TYW1, RBM22, ITGB3BP, NAA40, DDX55,
WDR27, RBM4, THOC1, SRSF12, RBBP4, PAPOLA, CXADR, DCAF5, SETDB1, BAZ1B, TTC17, HIKESHI, NELFCD, MBTD1, TDP1, PNISR, MACROH2A1, TAF7, UTP23, NUSAP1, EFNA4, ESF1, ZNF207, BOD1, SDAD1,
OTUD3, BUD13, ZNF184, ZNF496, R3HCC1L, RAD21, GNB3, KCTD20, RPL14, THAP12, PCYOX1L, ENTPD4, USP42, RCOR2, RSRC2, MPP3, FUS, DHX33, CSTF3, TOP2A, MFAP2, POLE2, TGS1, LYPD1, ABITRAM,
UBE2I, CECR2, OGA, AP000866.1, NRM, HP1BP3, SIX1, SLC20A1, RP11-133N21.7, OFD1, NACA, DHX15, CCDC15, RNF216P1, RBAK, BRSK1, RBM12, TUSC3, ZNF317, CTC-359D24.3, PIP4K2B, NOL11, SAFB, HOXA2, NOL8
